KLF13 (KLF transcription factor 13)
Homo sapiens, TFLink, small-scale evidence

Targets (2):
- CCL5 (C-C motif chemokine ligand 5): inferred by curator [TRRUST]; PMID 17513757, 29087512, 22797700
- LDLR (low density lipoprotein receptor): inferred by curator [TRRUST]; PMID 29087512, 16303770
